urinary bladder cancer
Homo sapiens, Harmonizome dataset GWASdb SNP-Disease Associations

An urinary system cancer that results_in malignant growth located_in the urinary bladder. (Human Disease Ontology, DOID_11054)

Link: http://jjwanglab.org/gwasdb/gwasdb2/gwasdb2/go_trait/DOID:11054
Set type: disease
Association: gene-disease associations by manual GWAS curation
Measurement: genetic association by data aggregation from genome-wide association and other genetic association studies

Genes (36):
TACC3, PSCA, CLPTM1L, SLC14A1, MYNN, LSP1, UGT1A10, CDKAL1, PAG1, MEOX2, MCF2L, ENPEP, CCDC3, COL13A1, LRRC31, ABLIM1, SNAP47, LOC100507462, BIN2, RGS6, CELA1, FUT2, KIRREL3, NIBAN1, ST8SIA6,
SORBS2, ROR1, EML2, GRM5, GSG1, CACNA1A, GALNT18, CACNB4, LARGE1, CASC15, IZUMO1
